LGALS14 (Homo sapiens): relations recorded in curated interaction databases

LGALS14 interacts with ADAMTSL4 (IntAct/BioGRID) [PMID 25416956]; AGR2 (IntAct) [PMID 32296183]; AJUBA (IntAct/BioGRID) [PMID 32296183]; BANP (IntAct/BioGRID) [PMID 25416956, 32296183]; BLZF1 (IntAct/BioGRID) [PMID 32296183]; C1QTNF2 (IntAct/BioGRID) [PMID 32296183]; CFTR (IntAct) [PMID 35156780]; COG6 (IntAct/BioGRID) [PMID 27107012]; CRLF3 (IntAct/BioGRID) [PMID 25416956, 32296183]; DDIT4L (IntAct/BioGRID) [PMID 32296183]; DOK6 (IntAct/BioGRID) [PMID 32296183]; FCHO1 (IntAct/BioGRID) [PMID 25416956, 31515488, 32296183]; FLACC1 (IntAct/BioGRID) [PMID 32296183]; FLNA (IntAct/BioGRID) [PMID 25416956, 27107012, 32296183]; GFAP (IntAct/BioGRID) [PMID 25416956, 31515488, 32296183]; HTT (IntAct) [PMID 32814053]; IKZF3 (IntAct/BioGRID) [PMID 25416956, 31515488, 32296183]; IL16 (IntAct/BioGRID) [PMID 32296183]; JRK (IntAct/BioGRID) [PMID 32296183]; KRT19 (IntAct/BioGRID) [PMID 32296183]; KRT35 (IntAct/BioGRID) [PMID 32296183]; LITAF (IntAct) [PMID 32814053]; LNX1 (IntAct/BioGRID) [PMID 25416956]; LNX2 (IntAct/BioGRID) [PMID 27107012]; MAPT (IntAct) [PMID 32814053].
LGALS14 interacts with MEI4 (IntAct/BioGRID) [PMID 32296183]; MID2 (IntAct/BioGRID) [PMID 25416956, 31515488, 32296183]; NFKBID (IntAct/BioGRID) [PMID 32296183]; PCBD2 (IntAct/BioGRID) [PMID 32296183]; PICK1 (IntAct/BioGRID) [PMID 32296183]; POF1B (IntAct/BioGRID) [PMID 32296183]; PPM1J (IntAct/BioGRID) [PMID 32296183]; REL (IntAct/BioGRID) [PMID 25416956, 31515488]; RIMBP3 (IntAct) [PMID 32296183]; RIMBP3C (BioGRID) [PMID 32296183]; SDCBP2 (IntAct/BioGRID) [PMID 25416956]; SH3GLB2 (IntAct/BioGRID) [PMID 32296183]; SPAG5 (IntAct/BioGRID) [PMID 25416956, 32296183]; STAT5B (IntAct/BioGRID) [PMID 32296183]; STN1 (IntAct) [PMID 32296183]; TARS3 (IntAct/BioGRID) [PMID 32296183]; TBC1D25 (IntAct/BioGRID) [PMID 32296183]; TCF4 (IntAct/BioGRID) [PMID 25416956, 31515488]; TEKT1 (IntAct/BioGRID) [PMID 32296183]; TEPSIN (IntAct/BioGRID) [PMID 32296183]; TJP1 (BioGRID) [PMID 33961781]; TNR (IntAct/BioGRID) [PMID 25416956]; TRIM23 (IntAct/BioGRID) [PMID 32296183]; TRIM27 (IntAct/BioGRID) [PMID 25416956, 32296183]; VIM (IntAct/BioGRID) [PMID 32296183].
LGALS14 interacts with ZBTB8A (IntAct/BioGRID) [PMID 32296183]; ZNF438 (IntAct/BioGRID) [PMID 32296183]; ZNF655 (IntAct/BioGRID) [PMID 32296183]; ZNF71 (IntAct/BioGRID) [PMID 32296183].